Organism: Rattus norvegicus
Source: Gene Ontology annotations
Aspect: cellular component
Evidence codes: IBA biological aspect of ancestor; IDA direct assay; IEA electronic annotation; ISO sequence orthology; ISS sequence or structural similarity

Genes annotated directly (7):
- Tdrkh (tudor and KH domain containing): located in, IEA
- Carhsp1 (calcium regulated heat stable protein 1): located in, ISS; ISO
- Tdrd1 (tudor domain containing 1): located in, ISO
- Ago2 (argonaute RISC catalytic component 2): located in, IDA PMID:27029769
- Piwil4 (piwi-like RNA-mediated gene silencing 4): is active in, IBA | located in, ISS; ISO
- Henmt1 (HEN methyltransferase 1): located in, ISS
- Mael (maelstrom spermatogenic transposon silencer): located in, ISO

Genes annotated directly: is active in, IBA | located in, ISO (4):
Tdrd6, Piwil2, Mov10l1, Tdrd7

Genes annotated directly: is active in, IBA (9):
- Snrpgl1 (small nuclear ribonucleoprotein polypeptide G like 1)
- Mov10 (Mov10 RNA helicase)
- Snrpg (small nuclear ribonucleoprotein polypeptide G)
- Ddx4 (DEAD-box helicase 4)
- Ddx3x (DEAD-box helicase 3, X-linked)
- Piwil1 (piwi-like RNA-mediated gene silencing 1)
- Ddx3 (DEAD-box helicase 3)
- LOC120100604 (small nuclear ribonucleoprotein G-like)
- Ddx3y (DEAD box helicase 3, Y-linked)

Further genes annotated to more specific terms (6):
Ankrd34c Asz1 Gtsf1 Tdrd5 Tdrd9 Wnt2

GO term: P granule
A small cytoplasmic, non-membranous RNA/protein complex aggregate in the primordial germ cells of many higher eukaryotes.
Identifier: GO:0043186
Parent terms: is a cytoplasmic ribonucleoprotein granule; part of germ plasm
Child terms with annotated genes: pi-body (10); piP-body (6)
